Organism: Sus scrofa
Source: Gene Ontology annotations
Aspect: molecular function
Evidence codes: IBA biological aspect of ancestor; IEA electronic annotation

Genes annotated directly (2):
- GBA3 (glucosylceramidase beta 3): enables, IBA
- GLB1L2 (galactosidase beta 1 like 2): enables, IEA

Genes annotated directly: enables, IEA; IBA (4):
GLB1, GLB1L, GLB1L3, I3LVS2

GO term: beta-galactosidase activity
Catalysis of the hydrolysis of terminal, non-reducing beta-D-galactose residues in beta-D-galactosides.
Identifier: GO:0004565
Parent terms: is a galactosidase activity
